Organism: Xenopus laevis
Source: Alliance of Genome Resources disease annotations
Evidence codes: IEA electronic annotation

Associated genes (2):
- celsr1.L (cadherin EGF LAG seven-pass G-type receptor 1 L homeolog): implicated via orthology, IEA based on CELSR1 (Hsa)
- celsr1.S (cadherin EGF LAG seven-pass G-type receptor 1 S homeolog): implicated via orthology, IEA based on CELSR1 (Hsa)

Disease: yellow nail syndrome
A syndrome that is characterized by an accumulation of protein-rich fluid (lymph) in the soft layers of tissue under the skin resulting in pleural effusions, lymphedema (due to lymphatic hypoplasia) and yellow dystrophic nails hat lack a cuticle, grow slowly, and are loose or detached.
Identifier: DOID:0050468
Synonyms: lymphedema and yellow nails; YNS
Parent terms: is a pigmentation disease; is a syndrome; is a lymphedema; is a Malformed Nails
